# GOBP_MUSCLE_CELL_APOPTOTIC_PROCESS

Organism: Homo sapiens
Source: MSigDB 2026.2.Hs, GO biological process

muscle cell apoptotic process

Members (92):
GATA4, MIR133A1, PAX8, IL12A, MIR20A, PDPK1, BMP7, CAMK2A, SLC7A5, LARGE1, MIR19B1, MAP2K5, CTF1, MIR106B, SIRT4, ADCY10, MFN2, BAG3, MDK, MIR210, PPARG, MIR34A, GPR35, LYPD3, ALOX12,
MIR140, DNMT1, MIR30E, DIPK2A, MIR138-1, IL12B, MIR19A, MAP2K4, LAMA1, PDE1A, PTPN1, STUB1, SOD2, MIR145, SIRT1, NUPR1, NRG1, MAPK7, HAND2, HSPB6, IFNG, MIR199A1, CAMK2D, MIR21, MIR17,
DAG1, ADRB1, NOL3, MIR320A, DMPK, LRP6, MIR195, ATP5IF1, CDKN2A, MIR28, LTK, JAK2, PRNP, FOXO1, NFE2L2, NACA, CFLAR, E2F3, MIR1-1, BNIP3, NKX2-5, MIR24-1, ADRB2, ZC3H12A, NOTCH1,
BAG1, POU4F2, MIR92A1, HSP90AA1, EDN1, MIR16-1, APAF1, ESR1, CAPN2, PDCD4, SMAD4, IGF1, PPP1R10, GRIA4, AMBRA1, SIRT5, APOH

Exact source: GO:0010657
